Organism: Mus musculus
Source: Gene Ontology annotations
Aspect: biological process
Evidence codes: IDA direct assay; IEA electronic annotation; IGI genetic interaction; IMP mutant phenotype; ISO sequence orthology

Genes annotated directly (13):
- Rarres2 (retinoic acid receptor responder (tazarotene induced) 2): involved in, IEA
- Ddit3 (DNA-damage inducible transcript 3): acts upstream of or within, IDA (occurs in embryo) PMID:36421460
- Ldlr (low density lipoprotein receptor): involved in, IGI with UniProtKB:P02649 PMID:24412220; IEA; ISO
- Chac1 (ChaC, cation transport regulator 1): acts upstream of or within, IDA (occurs in embryo) PMID:36421460
- Nfe2l2 (nuclear factor, erythroid derived 2, like 2): acts upstream of or within, IMP (occurs in embryo) PMID:36421460
- Gsta4 (glutathione S-transferase, alpha 4): acts upstream of or within, IDA (occurs in embryo) PMID:36421460
- Acacb (acetyl-Coenzyme A carboxylase beta): acts upstream of or within, IDA (occurs in embryo) PMID:36421460
- Nqo1 (NAD(P)H dehydrogenase, quinone 1): acts upstream of or within, IDA (occurs in embryo) PMID:36421460
- Gsta1 (glutathione S-transferase, alpha 1 (Ya)): acts upstream of or within, IDA (occurs in embryo) PMID:36421460
- Fasn (fatty acid synthase): acts upstream of or within, IDA (occurs in embryo) PMID:36421460
- Hsp90aa1 (heat shock protein 90, alpha (cytosolic), class A member 1): involved in, IEA
- G6pc1 (glucose-6-phosphatase catalytic subunit 1): acts upstream of or within, IDA (occurs in embryo) PMID:36421460
- Apoe (apolipoprotein E): involved in, IEA; ISO

Further genes annotated to more specific terms (1):
- Sirt2 (sirtuin 2)

GO term: response to caloric restriction
A change in state or activity of a cell or an organism (in terms of movement, secretion, enzyme production, gene expression, etc.) as a result of a caloric restriction, insufficient food energy intake.
Identifier: GO:0061771
Parent terms: is a response to stress; is a response to nutrient levels
Child terms with annotated genes: cellular response to caloric restriction (1)
